Organism: Homo sapiens
Source: GenCC gene-disease validity submissions

Genes (1):
- KRT5 (keratin 5): strong (autosomal dominant, Labcorp Genetics (formerly Invitae)) PMID:8799157 PMID:10234505

Disease: epidermolysis bullosa simplex 2B, generalized intermediate
Identifier: MONDO:0030525
